glucocorticoid
Homo sapiens, Harmonizome dataset Phosphosite Textmining Biological Term Annotations

Glucocorticoids are a class of steroid hormones that regulate a variety of physiological processes, in particular control of the concentration of glucose in blood. (Chemical Entities of Biological Interest Ontology, CHEBI_24261)

Set type: biological term
Association: protein-biological term associations by occurrence of biological term in abstracts of publications describing phosphosite on protein
Measurement: association by text-mining

Genes (50):
PTGES3, NR3C1, CLCN2, RUNX2, SLC1A6, NPHS1, MAPK8, SLC12A3, PTK2B, HSP90AA1, POLR2A, XIAP, RPS6KB1, BAD, RELA, GSK3B, IKBKB, CREB1, FOXO1, VDR, EIF4EBP1, MTOR, MAPK3, NOLC1, HDAC2,
NOS3, RPS6KA3, PIKFYVE, CEBPB, SGK1, TBK1, MAPT, ESR1, AKT1, TP53, GYS1, MAPK14, NEDD4L, NCOA2, H2BC27P, RXRA, NFKBIA, H3C1, PPARG, IRF3, MAPK1, H3-3A, IRS1, CTNNB1, ANXA1
